Organism: Homo sapiens
Source: MSigDB 2026.2.Hs, GO biological process

Members (36):
- ACTN2 (actinin alpha 2)
- ADRB2 (adrenoceptor beta 2)
- AURKB (aurora kinase B)
- BNIP3 (BCL2 interacting protein 3)
- CALCOCO2 (calcium binding and coiled-coil domain 2)
- CARMIL1 (capping protein regulator and myosin 1 linker 1)
- CARMIL2 (capping protein regulator and myosin 1 linker 2)
- CFL1 (cofilin 1)
- CFL2 (cofilin 2)
- CRACD (capping protein inhibiting regulator of actin dynamics)
- F2RL1 (F2R like trypsin receptor 1)
- FYCO1 (FYVE and coiled-coil domain autophagy adaptor 1)
- IGF1R (insulin like growth factor 1 receptor)
- INSR (insulin receptor)
- IRGM (immunity related GTPase M)
- JMJD4 (jumonji domain containing 4)
- KATNB1 (katanin regulatory subunit B1)
- NES (nestin)
- PDXP (pyridoxal phosphatase)
- PLEK (pleckstrin)
- PPP1CA (protein phosphatase 1 catalytic subunit alpha)
- PPP1R10 (protein phosphatase 1 regulatory subunit 10)
- PRR3 (proline rich 3)
- SEMA5A (semaphorin 5A)
- SETX (senataxin)
- SLN (sarcolipin)
- SMCR8 (SMCR8-C9orf72 complex subunit)
- SPAST (spastin)
- STMN2 (stathmin 2)
- TNF (tumor necrosis factor)
- TOM1 (target of myb1 membrane trafficking protein)
- TRPV4 (transient receptor potential cation channel subfamily V member 4)
- UVRAG (UV radiation resistance associated)
- VIL1 (villin 1)
- WASHC2C (WASH complex subunit 2C)
- WNK1 (WNK lysine deficient protein kinase 1)

Gene list: GOBP_POSITIVE_REGULATION_OF_PROTEIN_CONTAINING_COMPLEX_DISASSEMBLY
positive regulation of protein-containing complex disassembly
Exact source: GO:0043243
